NONHSAG011058
Homo sapiens, miEAA, NPInter mature

microRNAs (12):
- hsa-miR-1306-3p
- hsa-miR-133b
- hsa-miR-152-3p
- hsa-miR-205-5p
- hsa-miR-25-3p
- hsa-miR-27b-3p
- hsa-miR-342-3p
- hsa-miR-367-3p
- hsa-miR-431-5p
- hsa-miR-485-3p
- hsa-miR-539-3p
- hsa-miR-92b-3p
